# RPL5P28

Organism: Homo sapiens
Source: miEAA, NPInter mature

microRNAs (4):
hsa-miR-33a-3p hsa-miR-487a-3p hsa-miR-154-3p hsa-miR-33b-3p
